Organism: Mus musculus (genes given as human orthologs)
Source: Harmonizome dataset MPO Gene-Phenotype Associations
Set type: phenotype
Association: gene-phenotype associations from phenotyping studies of knockout mice
Measurement: association by various assays depending on phenotype

Genes (9):
A2M AQP12A CUZD1 F2RL1 IL33R PAX6 SLC39A5 SYCN TLR5

Set: increased susceptibility to induced pancreatitis
more likely than normal to develop an inflammatory response, or an increased inflammatory response in the pancreatic tissue after experimental manipulation (Mammalian Phenotype Ontology, MP_0004761)
Link: http://www.informatics.jax.org/searches/Phat.cgi?id=MP:0004761
